RIPK3 (Homo sapiens): relations recorded in curated interaction databases

RIPK3 interacts with ACTG1 (IntAct) [PMID 14743216]; ACTN4 (IntAct) [PMID 14743216]; AIF1L (IntAct) [PMID 14743216]; AIFM1 (IntAct) [PMID 14743216]; AMY1A (IntAct/BioGRID) [PMID 26186194, 28514442, 33961781]; AMY1B (IntAct/BioGRID) [PMID 26186194, 28514442, 33961781]; AMY1C (IntAct/BioGRID) [PMID 26186194, 28514442, 33961781]; ARFGEF1 (BioGRID) [PMID 33961781]; ARIH2 (HPRD) [PMID 16169070]; ATAD3A (IntAct) [PMID 14743216]; BASP1 (IntAct) [PMID 14743216]; BIRC2 (IntAct/BioGRID) [PMID 21931591]; BIRC3 (IntAct/BioGRID) [PMID 21931591]; BUB1B (BioGRID) [PMID 29883609]; C1QBP (IntAct) [PMID 14743216]; CAD (IntAct) [PMID 14743216]; CALM2 (IntAct) [PMID 14743216]; CAPZA1 (IntAct) [PMID 14743216]; CAPZB (IntAct) [PMID 14743216]; CASP8 (IntAct/BioGRID) [PMID 19524512, 19524513, 22864571, 30420664]; CCT2 (IntAct) [PMID 14743216]; CCT5 (IntAct) [PMID 14743216]; CCT7 (IntAct) [PMID 14743216]; CDC37 (IntAct/BioGRID) [PMID 14743216, 21903422]; CLTC (IntAct) [PMID 14743216].
RIPK3 interacts with CORO1C (IntAct) [PMID 14743216]; CTNND1 (BioGRID) [PMID 21903422]; DAPK1 (IntAct) [PMID 14743216]; DAXX (BioGRID) [PMID 23260419]; DBN1 (IntAct) [PMID 14743216]; DDX3X (IntAct) [PMID 14743216]; DDX5 (IntAct) [PMID 14743216]; DNAJA1 (IntAct) [PMID 14743216]; EEF1A2 (IntAct) [PMID 14743216]; EEF1D (IntAct) [PMID 14743216]; EPHA4 (IntAct/BioGRID) [PMID 26186194, 28514442, 33961781]; EPRS1 (IntAct) [PMID 14743216]; FADD (IntAct/BioGRID) [PMID 19524512, 19524513, 21052097, 22864571, 26786097, 27560715 and 1 more]; FKBP4 (BioGRID) [PMID 21903422]; FKBP5 (BioGRID) [PMID 21903422]; FLNA (IntAct) [PMID 14743216]; GBE1 (BioGRID) [PMID 29883609]; GGT7 (BioGRID) [PMID 33961781]; GNAI3 (IntAct) [PMID 14743216]; GNB1 (IntAct) [PMID 14743216]; GNB2 (IntAct) [PMID 14743216]; GNB4 (IntAct) [PMID 14743216]; GNG12 (IntAct) [PMID 14743216]; H1-5 (BioGRID) [PMID 29883609]; HADHA (IntAct) [PMID 14743216].
RIPK3 interacts with HELQ (BioGRID) [PMID 29883609]; HNRNPA1 (IntAct) [PMID 14743216]; HNRNPH1 (IntAct) [PMID 14743216]; HSP90AA1 (IntAct) [PMID 14743216]; HSP90AB1 (IntAct) [PMID 14743216]; HSPA1L (IntAct) [PMID 14743216]; HSPA5 (IntAct) [PMID 14743216]; HSPA8 (IntAct) [PMID 14743216]; HSPA9 (IntAct) [PMID 14743216]; HSPBAP1 (BioGRID) [PMID 29883609]; IL24 (BioGRID) [PMID 29883609]; INPP5K (BioGRID) [PMID 21903422]; IQGAP1 (IntAct) [PMID 14743216]; LAMP1 (BioGRID) [PMID 30185776]; LIMA1 (IntAct) [PMID 14743216]; LRATD2 (BioGRID) [PMID 33961781]; MLKL (IntAct/DIP/BioGRID) [PMID 22265413, 22265414, 24316671, 27560715, 29883609, 30420664 and 2 more]; MPRIP (IntAct) [PMID 14743216]; MYH10 (IntAct) [PMID 14743216]; MYL12A (IntAct) [PMID 14743216]; MYL6 (IntAct) [PMID 14743216]; MYL6B (IntAct) [PMID 14743216]; MYO18A (IntAct) [PMID 14743216]; MYO1B (IntAct) [PMID 14743216]; MYO1C (IntAct) [PMID 14743216].
RIPK3 interacts with MYO1D (IntAct) [PMID 14743216]; MYO6 (IntAct) [PMID 14743216]; NME8 (BioGRID) [PMID 29883609]; NONO (IntAct) [PMID 14743216]; PCCA (BioGRID) [PMID 33961781]; PELI1 (BioGRID) [PMID 29883609]; PGAM5 (IntAct) [PMID 22265414]; PPP1CB (IntAct) [PMID 14743216]; PPP1CC (IntAct) [PMID 14743216]; PPP1R12A (IntAct) [PMID 14743216]; PPP1R9B (IntAct) [PMID 14743216]; PRDX1 (IntAct) [PMID 14743216]; PRKDC (IntAct) [PMID 14743216]; PRKN (BioGRID) [PMID 31358971]; PTPRK (BioGRID) [PMID 26186194]; PYGL (BioGRID) [PMID 19498109, 21903422]; RAI14 (IntAct) [PMID 14743216]; RFX6 (IntAct/BioGRID) [PMID 21988832]; RIPK1 (IntAct/BioGRID/HPRD) [PMID 10339433, 19524512, 19524513, 21903422, 22265413, 22265414 and 17 more]; RLIM (BioGRID) [PMID 33961781]; RPL23 (IntAct) [PMID 14743216]; RPS27 (IntAct) [PMID 14743216]; RUVBL1 (IntAct) [PMID 14743216]; RUVBL2 (IntAct) [PMID 14743216]; SCIN (IntAct) [PMID 14743216].
RIPK3 interacts with SDCBP (HPRD) [PMID 16169070]; SKIC8 (IntAct) [PMID 14743216]; SLC1A1 (BioGRID) [PMID 33961781]; SLC25A3 (IntAct) [PMID 14743216]; SLC25A5 (IntAct) [PMID 14743216]; SPECC1L (IntAct) [PMID 14743216]; SPTAN1 (IntAct) [PMID 14743216]; SPTBN1 (IntAct) [PMID 14743216]; SRPK2 (BioGRID) [PMID 26167880]; STIP1 (BioGRID) [PMID 21903422]; STX8 (HPRD) [PMID 16169070]; TCP11L1 (BioGRID) [PMID 33961781]; TICAM1 (BioGRID/HPRD) [PMID 15064760]; TIMM50 (IntAct) [PMID 14743216]; TLE6 (BioGRID) [PMID 29883609]; TMEM44 (BioGRID) [PMID 29883609]; TNF (BioGRID) [PMID 32599618, 32968279]; TNFRSF1A (BioGRID/HPRD) [PMID 10339433]; TPM1 (IntAct) [PMID 14743216]; TPM3 (IntAct) [PMID 14743216]; TRAF2 (BioGRID/HPRD) [PMID 10339433]; TRIM25 (BioGRID) [PMID 33953350]; TRIM28 (BioGRID) [PMID 34419074]; TRIM34 (BioGRID) [PMID 35065966]; TUBA3C (IntAct) [PMID 14743216].
RIPK3 interacts with TUBA3D (IntAct) [PMID 14743216]; TUBB (IntAct) [PMID 14743216]; TUBB2B (IntAct) [PMID 14743216]; TUBB4A (IntAct) [PMID 14743216]; UBB (IntAct) [PMID 14743216]; UBE2D1 (IntAct) [PMID 21931591]; UTP11 (BioGRID) [PMID 29883609]; VIM (IntAct) [PMID 14743216]; XIAP (IntAct/BioGRID) [PMID 21931591]; YWHAE (IntAct) [PMID 14743216]; ZBP1 (IntAct/BioGRID) [PMID 19590578, 36268590, 888800001028]; ZG16B (BioGRID) [PMID 26186194]; ZNG1C (BioGRID) [PMID 33961781]; ZSCAN20 (BioGRID) [PMID 29883609].